Disease: pityriasis rubra pilaris
Species: Mus musculus
Database: Alliance of Genome Resources disease annotations
Description: A skin disease that is characterized by hyperkeratotic follicular papules coalescing into orange-red scaly plaques, islands of sparing, and palmoplantar keratoderma.
Identifier: DOID:9212
Synonyms: Devergie's disease; PRP
Parent terms: is a Pityriasis
Evidence codes: IEA electronic annotation; TAS traceable author statement

Associated genes (1):
- Card14 (caspase recruitment domain family, member 14): implicated, TAS (Card14<em1Maak>) PMID:39159782 | implicated via orthology, IEA based on CARD14 (Hsa)
